# initiator methionyl aminopeptidase activity

Organism: Sus scrofa
Source: Gene Ontology annotations
Aspect: molecular function
Evidence codes: IEA electronic annotation

Catalysis of the release of N-terminal initiator methionine from peptides.

Genes annotated directly: enables, IEA (4):
- ACTMAP (actin maturation protease)
- METAP1 (methionyl aminopeptidase 1)
- METAP1D (methionyl aminopeptidase type 1D, mitochondrial)
- METAP2 (methionyl aminopeptidase 2)

Identifier: GO:0004239
Parent terms: is a aminopeptidase activity
